Organism: Homo sapiens
Source: BloodGen3 blood transcription modules
Method: co-expression across 16 blood transcriptome conditions

Genes (22):
ARID4B BCLAF1 BIRC3 CAST CEP85L CREBBP FLJ32255 ITPRIPL2 KYAT3 LOC654069 NBPF14 NBPF20 PTPRC RNF19A SLX4IP SPATA13 UBN2 UHMK1 WHAMM YTHDC1 ZFP91 ZNF699

Module: M14.33 Proteolysis
Module aggregate: A30
